GO term: exocytic insertion of neurotransmitter receptor to postsynaptic membrane
Species: Xenopus tropicalis
Database: Gene Ontology annotations
Description: The exocytic fusion of neurotransmitter receptor containing vesicles with the postsynaptic membrane resulting in the integration of NT receptors, enabling them to participate in neurotransmitter reception. This process includes tethering and docking steps that prepare vesicles for fusion.
Identifier: GO:0098967
Parent terms: is a exocytosis; is a regulation of postsynaptic membrane neurotransmitter receptor levels; part of neurotransmitter receptor transport to postsynaptic membrane
Aspect: biological process
Evidence codes: IBA biological aspect of ancestor

Genes annotated directly (1):
- stx3 (syntaxin 3): involved in, IBA
